nuclear envelope organization (GO:0006998)
Drosophila melanogaster, FlyEnrichr library GO Biological Process 2018

Set type: genes annotated to a Gene Ontology biological process

Genes (9):
- CG42383 (uncharacterized protein)
- Dd (Dullard)
- koi (klaroid)
- Lam (Lamin)
- MAN1 (MAN1)
- Ote (Otefin)
- p47 (p47)
- spag4 (sperm-associated antigen 4)
- Topors (Topoisomerase I-interacting protein)
